# protein-losing enteropathy

Organism: Rattus norvegicus
Source: Alliance of Genome Resources disease annotations
Evidence codes: IEA electronic annotation

Pathological conditions in the INTESTINES that are characterized by the gastrointestinal loss of serum proteins, including SERUM ALBUMIN; IMMUNOGLOBULINS; and at times LYMPHOCYTES. Severe condition can result in HYPOGAMMAGLOBULINEMIA or LYMPHOPENIA. Protein-losing enteropathies are associated with a number of diseases including INTESTINAL LYMPHANGIECTASIS; WHIPPLE'S DISEASE; and NEOPLASMS of the SMALL INTESTINE.

Associated genes (1):
- Cd55 (CD55 molecule (Cromer blood group)): implicated via orthology, IEA based on CD55 (Hsa)

Identifier: DOID:10611
Synonyms: CD55-RELATED CONDITION; CHAPLE; COMPLEMENT HYPERACTIVATION, ANGIOPATHIC THROMBOSIS, AND PROTEIN-LOSING ENTEROPATHY; COMPLEMENT HYPERACTIVATION-ANGIOPATHIC THROMBOSIS-PROTEIN-LOSING ENTEROPATHY SYNDROME; Exudative Enteropathies; Exudative Enteropathy
Parent terms: is a intestinal disease
